Relations of Homo sapiens RTP2 in curated interaction databases, through Pathway Commons

RTP2 interacts with ABHD6 (IntAct/BioGRID) [PMID 32296183]; ANK1 (IntAct/BioGRID) [PMID 32296183]; ANKS6 (IntAct/BioGRID) [PMID 32296183]; AQP2 (IntAct/BioGRID) [PMID 32296183]; AQP6 (IntAct/BioGRID) [PMID 32296183]; ARL13B (IntAct/BioGRID) [PMID 32296183]; ATP12A (BioGRID) [PMID 33961781]; BSCL2 (BioGRID) [PMID 33961781]; CD74 (IntAct/BioGRID) [PMID 32296183]; CD79A (IntAct/BioGRID) [PMID 32296183]; CISD2 (IntAct/BioGRID) [PMID 32296183]; CLDN7 (IntAct/BioGRID) [PMID 32296183]; CPLX4 (IntAct/BioGRID) [PMID 32296183]; CXorf66 (IntAct/BioGRID) [PMID 32296183]; EBP (IntAct/BioGRID) [PMID 32296183]; ELOVL4 (IntAct/BioGRID) [PMID 32296183]; ELOVL6 (IntAct/BioGRID) [PMID 32296183]; ELOVL7 (IntAct/BioGRID) [PMID 32296183]; ERGIC3 (IntAct/BioGRID) [PMID 32296183]; EVI2A (IntAct/BioGRID) [PMID 32296183]; EVI2B (IntAct/BioGRID) [PMID 32296183]; FAM174A (IntAct/BioGRID) [PMID 32296183]; FAM209A (IntAct/BioGRID) [PMID 32296183]; FAM210B (IntAct/BioGRID) [PMID 32296183]; FATE1 (IntAct/BioGRID) [PMID 32296183].
RTP2 interacts with FFAR2 (IntAct/BioGRID) [PMID 32296183]; GET1 (IntAct/BioGRID) [PMID 32296183]; GJB1 (IntAct/BioGRID) [PMID 32296183]; GJB5 (IntAct/BioGRID) [PMID 32296183]; GOLM1 (IntAct) [PMID 27569582]; GPAA1 (BioGRID) [PMID 33961781]; GPR101 (IntAct/BioGRID) [PMID 32296183]; GPR152 (IntAct/BioGRID) [PMID 32296183]; GPR42 (IntAct/BioGRID) [PMID 32296183]; GPX8 (IntAct/BioGRID) [PMID 32296183]; HIBADH (IntAct/BioGRID) [PMID 32296183]; HSD17B11 (IntAct/BioGRID) [PMID 32296183]; IFNGR2 (IntAct/BioGRID) [PMID 32296183]; JAGN1 (IntAct/BioGRID) [PMID 32296183]; KASH5 (IntAct/BioGRID) [PMID 25416956]; KCNJ6 (IntAct/BioGRID) [PMID 32296183]; KIR2DL3 (IntAct/BioGRID) [PMID 32296183]; LAMA4 (IntAct/BioGRID) [PMID 32296183]; LAPTM5 (IntAct/BioGRID) [PMID 32296183]; LDAF1 (BioGRID) [PMID 33961781]; LEPROTL1 (IntAct/BioGRID) [PMID 32296183]; LIME1 (IntAct/BioGRID) [PMID 32296183]; MFSD5 (IntAct/BioGRID) [PMID 32296183]; NDUFA7 (IntAct/BioGRID) [PMID 32296183]; NEMP1 (IntAct/BioGRID) [PMID 32296183].
RTP2 interacts with NIT1 (BioGRID) [PMID 33961781]; PDZK1IP1 (IntAct/BioGRID) [PMID 32296183]; PIGU (BioGRID) [PMID 33961781]; REEP4 (IntAct/BioGRID) [PMID 32296183]; REEP5 (BioGRID) [PMID 33961781]; RELL2 (IntAct/BioGRID) [PMID 32296183]; RNASEK (IntAct/BioGRID) [PMID 32296183]; SEC11C (IntAct/BioGRID) [PMID 32296183]; SGPL1 (IntAct/BioGRID) [PMID 32296183]; SLC10A6 (IntAct/BioGRID) [PMID 32296183]; SLC14A1 (IntAct/BioGRID) [PMID 32296183]; SLC34A2 (IntAct/BioGRID) [PMID 32296183]; SLC35F2 (BioGRID) [PMID 33961781]; SLC39A9 (IntAct/BioGRID) [PMID 32296183]; SLC7A2 (BioGRID) [PMID 33961781]; SSMEM1 (IntAct/BioGRID) [PMID 32296183]; STOM (IntAct/BioGRID) [PMID 32296183]; STX1A (IntAct/BioGRID) [PMID 32296183]; STX2 (IntAct/BioGRID) [PMID 32296183]; TAS2R5 (IntAct/BioGRID) [PMID 32296183]; THAP4 (IntAct/BioGRID) [PMID 32296183]; TMEM192 (BioGRID) [PMID 33961781]; TMEM267 (IntAct/BioGRID) [PMID 32296183]; TMEM31 (BioGRID) [PMID 32296183]; TMEM35A (IntAct/BioGRID) [PMID 32296183].
RTP2 interacts with TMEM51 (IntAct/BioGRID) [PMID 32296183]; TMEM52B (IntAct/BioGRID) [PMID 32296183]; TMEM86B (IntAct/BioGRID) [PMID 32296183]; TMEM92 (IntAct/BioGRID) [PMID 32296183]; TMPPE (IntAct/BioGRID) [PMID 32296183]; TMX2 (IntAct/BioGRID) [PMID 32296183]; UACA (IntAct/BioGRID) [PMID 32296183]; VMA21 (IntAct/BioGRID) [PMID 32296183]; YKT6 (BioGRID) [PMID 33961781].